Organism: Homo sapiens
Source: GTRD 20.06
Method: at least one ChIP-seq meta-cluster of the factor in the promoter, -1000 to +100 bp from the transcription start site

Bound genes (20):
- CCDC107 (coiled-coil domain containing 107)
- ERCC1 (ERCC excision repair 1, endonuclease non-catalytic subunit)
- GHET1 (gastric carcinoma proliferation enhancing transcript 1)
- GSTA4 (glutathione S-transferase alpha 4)
- MED16 (mediator complex subunit 16)
- PARP2 (poly(ADP-ribose) polymerase 2)
- RMRP (RNA component of mitochondrial RNA processing endoribonuclease)
- RN7SK (RNA component of 7SK nuclear ribonucleoprotein)
- RNU6-1 (RNA, U6 small nuclear 1)
- RNU6-2 (RNA, U6 small nuclear 2)
- RNU6-7 (RNA, U6 small nuclear 7)
- RNU6-8 (RNA, U6 small nuclear 8)
- RNU6-9 (RNA, U6 small nuclear 9)
- RNU6ATAC (RNA, U6atac small nuclear)
- RNY1 (RNA, Ro60-associated Y1)
- RNY3 (RNA, Ro60-associated Y3)
- RNY4 (RNA, Ro60-associated Y4)
- RPPH1 (ribonuclease P RNA component H1)
- TMEM259 (transmembrane protein 259)
- ZFP36L1 (ZFP36 like 1 zinc finger CCCH-type)

Factor: BRF2 (BRF2 general transcription factor IIIB subunit)
